ITM2B-related cerebral amyloid angiopathy 1
Rattus norvegicus, Rat Genome Database disease ontology annotations

A cerebral amyloid angiopathy characterized by onset in the 4th to 6th decade of life, progressive mental deterioration, spasticity, muscular rigidity but no tremors, spontaneous movements or sensory changes that has material basis in heterozygous mutation in the ITM2B gene on chromosome 13q14.

Identifier: DOID:0070029
Synonyms: ABRI AMYLOIDOSIS; cerebral amyloid angiopathy, British type; familial British dementia; FBD; presenile dementia with spastic ataxia
Parent terms: is a autosomal dominant disease; is a CST3-related cerebral amyloid angiopathy; is a cerebral amyloid angiopathy
Evidence codes: ISO sequence orthology

Genes annotated directly (1):
- Itm2b (integral membrane protein 2B): ISO from ClinVar; ISO from OMIM; ISO PMID:11159188
